Curated Gene Ontology annotations of one organism
Evidence codes: EXP inferred from experiment; ISS sequence or structural similarity

host cell cytoplasm (cellular component, GO:0030430)
- Q4Z9F2 (Tail sheath protein): located in, ISS

N-acetylmuramoyl-L-alanine amidase activity (molecular function, GO:0008745)
- plyTW (Endolysin PlyTW): enables, EXP PMID:9627962

Organism: Staphylococcus phage Twort
